iron ion transmembrane transport
Canis lupus familiaris, Gene Ontology annotations

A process in which an iron ion is transported from one side of a membrane to the other by means of some agent such as a transporter or pore.

Identifier: GO:0034755
Synonyms: iron ion membrane transport; transmembrane iron transport
Parent terms: is a iron ion transport; is a monoatomic cation transmembrane transport
Child terms with annotated genes: heme transmembrane transport (2); iron import into the mitochondrion (3); iron ion import across plasma membrane (1); iron-sulfur cluster transmembrane transport (1); iron ion export across plasma membrane (1)
Aspect: biological process
Evidence codes: IBA biological aspect of ancestor; IEA electronic annotation

Genes annotated directly (3):
- SLC11A1 (solute carrier family 11 member 1): involved in, IBA; IEA
- SLC11A2 (solute carrier family 11 member 2): involved in, IBA; IEA
- SLC40A1 (solute carrier family 40 member 1): involved in, IEA; IBA

Genes annotated directly: involved in, IEA (4):
ABCB7 MCOLN1 MCOLN2 SCARA5

Further genes annotated to more specific terms (6):
- ABCC5 (ATP binding cassette subfamily C member 5)
- SLC25A28 (solute carrier family 25 member 28)
- SLC39A8 (solute carrier family 39 member 8)
- ABCB6 (ATP binding cassette subfamily B member 6)
- SLC25A37 (solute carrier family 25 member 37)
- A0A8I3PXB4
